# PMC8503644-DataSheet 1.doc-1-MYCN MYCN

Organism: Homo sapiens
Source: Enrichr library Rummagene transcription factors
Set type: gene sets mined from supplementary tables of open-access papers
Resource: https://rummagene.com/

Genes (56):
- AIP (AHR interacting HSP90 co-chaperone)
- ALDH2 (aldehyde dehydrogenase 2 family member)
- APC (APC regulator of Wnt signaling pathway)
- ATR (ATR checkpoint kinase)
- BAP1 (BRCA1 associated deubiquitinase 1)
- BCL6 (BCL6 transcription repressor)
- BRAF (B-Raf proto-oncogene, serine/threonine kinase)
- BTLA (B and T lymphocyte associated)
- CCNE1 (cyclin E1)
- CDC73 (cell division cycle 73)
- CDKN1C (cyclin dependent kinase inhibitor 1C)
- CKS1B (CDC28 protein kinase regulatory subunit 1B)
- CTLA4 (cytotoxic T-lymphocyte associated protein 4)
- CYP2A13 (cytochrome P450 family 2 subfamily A member 13)
- CYP2A6 (cytochrome P450 family 2 subfamily A member 6)
- CYP2A7 (cytochrome P450 family 2 subfamily A member 7)
- DDR2 (discoidin domain receptor tyrosine kinase 2)
- EBF1 (EBF transcription factor 1)
- EPHA3 (EPH receptor A3)
- ERCC5 (ERCC excision repair 5, endonuclease)
- ETV4 (ETS variant transcription factor 4)
- FANCD2 (FA complementation group D2)
- FGFR1 (fibroblast growth factor receptor 1)
- FLT1 (fms related receptor tyrosine kinase 1)
- GATA2 (GATA binding protein 2)
- GSTP1 (glutathione S-transferase pi 1)
- HRAS (HRas proto-oncogene, GTPase)
- IKZF2 (IKAROS family zinc finger 2)
- JAK1 (Janus kinase 1)
- KDR (kinase insert domain receptor)
- LEF1 (lymphoid enhancer binding factor 1)
- MAP2K1 (mitogen-activated protein kinase kinase 1)
- MED12 (mediator complex subunit 12)
- MPL (MPL proto-oncogene, thrombopoietin receptor)
- NFKBIA (NFKB inhibitor alpha)
- NRG1 (neuregulin 1)
- NSD2 (nuclear receptor binding SET domain protein 2)
- NT5C2 (5'-nucleotidase, cytosolic II)
- PAX5 (paired box 5)
- PDK1 (pyruvate dehydrogenase kinase 1)
- PIM1 (Pim-1 proto-oncogene, serine/threonine kinase)
- PRKAR1A (protein kinase cAMP-dependent type I regulatory subunit alpha)
- RAD21 (RAD21 cohesin complex component)
- RECQL4 (RecQ like helicase 4)
- RUNX1 (RUNX family transcription factor 1)
- SETBP1 (SET binding protein 1)
- SF3B1 (splicing factor 3b subunit 1)
- SMARCB1 (SWI/SNF related BAF chromatin remodeling complex subunit B1)
- STAG2 (STAG2 cohesin complex component)
- STMN1 (stathmin 1)
- TCL1A (TCL1 family AKT coactivator A)
- TNFRSF11A (TNF receptor superfamily member 11a)
- TPMT (thiopurine S-methyltransferase)
- TTF1 (transcription termination factor 1)
- ZRSR2 (zinc finger CCCH-type, RNA binding motif and serine/arginine rich 2)
- ZRSR2P1 (ZRSR2 pseudogene 1)

Study: PMC8503644
